Organism: Homo sapiens
Source: Alliance of Genome Resources disease annotations
Evidence codes: IAGP association of genotype and phenotype; IEA electronic annotation

Associated genes (1):
- COG4 (component of oligomeric golgi complex 4): implicated, IAGP | implicated via orthology, IEA based on cog4 (Dre), cogc-4 (Cel)

Disease: Saul-Wilson syndrome
A bone development disease characterized by early developmental delay primarily involving speech, distinct facial features, short stature, brachydactyly, clubfoot deformities, cataracts, and microcephaly that has material basis in heterozygous mutation in the COG4 gene on chromosome 16q22.1.
Identifier: DOID:0111673
Synonyms: MICROCEPHALIC OSTEODYSPLASTIC DYSPLASIA; microcephalic osteodysplastic dysplasia, Saul-Wilson type; SWILS
Parent terms: is a autosomal dominant disease; is a osteochondrodysplasia
